Disease: infantile myofibromatosis
Species: Caenorhabditis elegans
Database: Alliance of Genome Resources disease annotations
Description: A connective tissue benign neoplasm that is characterized by the development of benign tumors in the skin, striated muscles, bones, and in exceptional cases, visceral organs.
Identifier: DOID:0080109
Synonyms: CGF; congenital generalized fibromatosis; juvenile myofibromatosis
Parent terms: is a connective tissue benign neoplasm; is a Myofibromatosis
Child terms with annotated genes: infantile myofibromatosis 1 (1); infantile myofibromatosis 2 (1)
Evidence codes: IEA electronic annotation

Associated genes (1):
- F59F5.3 (Protein kinase domain-containing protein): implicated via orthology, IEA based on Pdgfrb (Mmu)

Further genes annotated to more specific terms (1):
- lin-12 (lin-12/Notch intracellular domain)
